Cell type: Epithelial cell, Pancreas, Breast Cancer
Species: Homo sapiens
Database: CellMarker 2.0
Cell Ontology: CL:0000066
Papers: m 6 A demethylase ALKBH5 inhibits pancreatic cancer tumorigenesis by decreasing WIF-1 RNA methylation and mediating Wnt signaling. Molecular cancer 2020 (PMID 31906946)
Tissue: Pancreas
Condition: Breast Cancer

Marker genes (2):
- E-cadherin: experiment (PMID 31906946)
- α-catenin: experiment (PMID 31906946)
